microRNA set: Adenocarcinoma lung
Species: Homo sapiens
Database: miEAA, MNDR precursor

microRNAs (23):
hsa-let-7c hsa-let-7g hsa-mir-127 hsa-mir-134 hsa-mir-145 hsa-mir-17 hsa-mir-182 hsa-mir-195 hsa-mir-200a hsa-mir-200c hsa-mir-205 hsa-mir-21 hsa-mir-23a hsa-mir-25 hsa-mir-34a hsa-mir-376a-1 hsa-mir-449a hsa-mir-487b hsa-mir-608 hsa-mir-650 hsa-mir-655 hsa-mir-9-1 hsa-mir-99a
